Organism: Homo sapiens
Source: Harmonizome dataset GeneSigDB Published Gene Signatures
Set type: PubMedID
Association: gene-PubMedID associations by PubMedID of publication reporting gene signature
Measurement: association by data aggregation

Genes (163):
ACTA2, ACTG2, ADAM12, AEBP1, AGTPBP1, AK5, ANK3, APLP2, ASAP1, ASPN, ATP11B, AZGP1, BBX, BGN, C5AR1, CA2, CCL28, CCN4, CD69, CDC37L1, CDH1, CGNL1, CHPT1, CILP, CITED1,
CLIC6, CNN1, COL11A1, COL12A1, COL1A1, COL1A2, COL3A1, COL5A1, COL5A2, COL6A3, COL8A1, COMP, CP, CPB1, CTHRC1, CX3CL1, CX3CR1, CXCR4, CYB5R2, CYP2J2, CYP4X1, DMD, DOCK1, DST, EDNRA,
EFS, EHF, ELF5, ENPEP, ENTPD5, ERICH1, FBN1, FBXO28, FMO5, FN1, FNDC1, FUT8, GABRP, GALNT3, GNA13, GPX8, HAUS1, HIPK2, HNRNPLL, HOOK1, HSPA6, HYCC1, ID4, IFI44, IGF1,
IL17RB, IL20RA, INHBA, IRX1, ISM1, ITGA2, ITM2A, JUP, KCTD14, KLF8, KRT14, KRT15, KRT23, KRT5, KRT6B, LAMB1, LAMB3, LONP2, LOX, LRRC15, LYPD6, LYZ, MAOA, MGP, MICAL2,
MIR1245A, MMP7, MRPS25, MXRA5, MYBPC1, MYLK, NAA15, NOTCH2, NR3C2, NTRK2, OXTR, PAPOLA, PDK4, PDZK1, PERP, PI15, PIP, PLXDC1, PLXNC1, PNMA8A, POSTN, PRC1, PRRX1, PTGER4, RAB18,
RAP2C, RARRES1, RGS1, RIOK3, SAA1, SERPINA6, SFRP1, SFRP2, SMCHD1, SNTB2, SOCS2, SORL1, SPAG9, SPARC, SPATA17, SSR1, STC2, SULF1, SULF2, SYNM, TAGAP, TES, THBS2, THY1, TIE1,
TM4SF18, TRIM29, TTC6, UBR3, UBTD2, UXS1, VCAN, WIPF1, WLS, ZEB1, ZNF117, ZNF398, ZNF542P

Set: 17389037-Tab5
Study: PMID:17389037
Link: http://genesigdb.org/genesigdb/signaturedetail.jsp?signatureId=17389037-Tab5
